Organism: Homo sapiens
Source: Enrichr library Rummagene signatures
Set type: gene sets mined from supplementary tables of open-access papers
Resource: https://rummagene.com/

Labelled up (183):
ACAA2, ACADVL, ACAT1, ACTA2, ACTG2, ADAM10, AK2, AKT1, ANO1, APLP2, ARL4A, ATP1A1, BASP1, BHLHE40, BMP1, BPGM, CA8, CALD1, CAP1, CAPG, CCN1, CCNK, CD14, CDC42EP5, CDH11,
CDKN1A, CDKN2A, CDKN2B, CEACAM1, CEACAM5, CEACAM6, CEACAM7, CEMIP2, CHD4, CITED1, CLIC1, CLU, CNN1, CNN3, COL16A1, COL7A1, COL8A1, COMT, COPS2, COTL1, CP, CPD, CRIM1, CRK, CSNK2A1,
CSNK2A3, CYB561, CYB5R3, CYC1, CYTH1, DKK3, DLAT, DNM2, DPYSL3, DUSP16, ECM1, EGLN1, EGR2, EHD1, EPAS1, EPB41L2, ETS1, ETS2, EXTL3, F2R, F3, FABP3, FABP5, FABP5P3, FHL1,
FMR1, FN1, FOXA1, FOXP1, FZD4, FZD6, G0S2, GALC, GALNT2, GALNT3, GFRA1, GJA1, GRB10, GSN, GUSB, HAS2, HDLBP, HES1, HK1, HSPG2, HTRA1, IER3, IER5, IL13RA1, ITGAV,
JAG1, JPT1, KDR, KRT18, LASP1, LIPG, LPL, LTF, MAPK14, MAPK8, MARCKSL1, MEF2C, MFGE8, MMP14, MMP2, NET1, NFIB, NFIC, NOTCH4, NRIP1, OGFR, PCOLCE, PDGFC, PIAS3, PICALM,
PLAT, PLOD2, PRKACB, PSG1, PSG3, PSG4, PSG6, PSG7, PSG8, PSG9, PTK2B, PTPN14, PTPRK, QKI, RAB17, RAB5C, RAD23A, RPL27A, RPS6KA3, RUNX1, S100A6, SAT1, SERPINB5, SFPQ, SIAH2,
SIRPA, SLC2A1, SMARCA1, SNTB2, SOCS2, SOX9, SPIN1, ST14, STAT5B, TAGLN, TGFBR1, TGIF1, TGM2, TIMP2, TJP2, TLE3, TNC, TNFAIP6, TNS1, TPM2, TPP2, TPSAB1, TPSB2, TRA2B, TSC22D1,
TUBA4A, UBE2D1, UTRN, VASN, VCAN, VEGFA, WEE1, WNT5A

Gene list: PMC4960540-srep30217-s5.xls-TGFB-MCBRYAN PUBERTAL TGFB1 TARGETS UP
Study: PMC4960540
